Abnormal hand bone ossification
Homo sapiens, Human Phenotype Ontology gene annotations

An abnormality of the formation and mineralization of any bone of the skeleton of hand.

Identifier: HP:0010660
Synonyms: Abnormal ossification of hand bones; Abnormality of the mineralisation and ossification of bones of the hand
Parent terms: is a Abnormal enchondral ossification; is a Abnormal hand morphology
Child terms with annotated genes: Irregular ossification of hand bones (1); Abnormality of carpal bone ossification (37); Epiphyseal stippling of finger phalanges (3)

Genes with this phenotype in their diseases (2):
- FLNA (filamin A): terminal osseous dysplasia-pigmentary defects syndrome (OMIM:300244)
- TRIP11 (thyroid hormone receptor interactor 11): achondrogenesis type IA (OMIM:200600)

Further genes annotated to more specific terms (40):
- SETD2 (SET domain containing 2, histone lysine methyltransferase)
- ENPP1 (ectonucleotide pyrophosphatase/phosphodiesterase 1)
- PTH1R (parathyroid hormone 1 receptor)
- IHH (Indian hedgehog signaling molecule)
- GDF5 (growth differentiation factor 5)
- ABCC6 (ATP binding cassette subfamily C member 6)
- TRPV4 (transient receptor potential cation channel subfamily V member 4)
- BNIP1 (BCL2 interacting protein 1)
- EXOC6B (exocyst complex component 6B)
- EXTL3 (exostosin like glycosyltransferase 3)
- EBP (EBP cholestenol delta-isomerase)
- LONP1 (lon peptidase 1, mitochondrial)
- CBFB (core-binding factor subunit beta)
- ARSL (arylsulfatase L)
- DDR2 (discoidin domain receptor tyrosine kinase 2)
- BGN (biglycan)
- NANS (N-acetylneuraminate synthase)
- MBTPS1 (membrane bound transcription factor peptidase, site 1)
- SLC35D1 (solute carrier family 35 member D1)
- FLNB (filamin B)
- RMRP (RNA component of mitochondrial RNA processing endoribonuclease)
- PIGV (phosphatidylinositol glycan anchor biosynthesis class V)
- B3GALT6 (beta-1,3-galactosyltransferase 6)
- GPC3 (glypican 3)
- SLC35B2 (solute carrier family 35 member B2)
- HOXA13 (homeobox A13)
- COL2A1 (collagen type II alpha 1 chain)
- MATN3 (matrilin 3)
- BMPR1B (bone morphogenetic protein receptor type 1B)
- MYH3 (myosin heavy chain 3)
- PTCH1 (patched 1)
- SLC34A2 (solute carrier family 34 member 2)
- PDE4D (phosphodiesterase 4D)
- LEMD3 (LEM domain containing 3)
- UFSP2 (UFM1 specific peptidase 2)
- CHST3 (carbohydrate sulfotransferase 3)
- SLC10A7 (solute carrier family 10 member 7)
- TONSL (tonsoku like, DNA repair protein)
- XYLT1 (xylosyltransferase 1)
- CANT1 (calcium activated nucleotidase 1)
